Organism: Homo sapiens
Source: Gene Ontology annotations
Aspect: biological process
Evidence codes: IBA biological aspect of ancestor; IEA electronic annotation; ISS sequence or structural similarity

Genes annotated directly (1):
- SSC5D (scavenger receptor cysteine rich family member with 5 domains): involved in, ISS; IBA; IEA

Further genes annotated to more specific terms (3):
- TLR2 (toll like receptor 2)
- TLR6 (toll like receptor 6)
- TLR1 (toll like receptor 1)

GO term: detection of bacterial lipoprotein
The series of events in which a bacterial lipoprotein stimulus is received by a cell and converted into a molecular signal. Bacterial lipoproteins are lipoproteins characterized by the presence of conserved sequence motifs called pathogen-associated molecular patterns (PAMPs).
Identifier: GO:0042494
Parent terms: is a detection of molecule of bacterial origin; is a response to bacterial lipoprotein; part of detection of bacterium
Child terms with annotated genes: detection of bacterial lipopeptide (3)
